Organism: Saccharomyces cerevisiae
Source: YeastEnrichr library InterPro Domains 2019
Set type: genes whose proteins contain a domain or belong to a family

Genes (12):
BYE1 CTI6 ECM5 JHD2 NTO1 PHO23 RCO1 SET3 SET4 SNT2 SPP1 YNG2

Gene list: Zinc finger, PHD-finger
